abnormal neutrophil cell number
Homo sapiens, Harmonizome dataset HPO Gene-Disease Associations

A deviation from the normal range of neutrophil cell counts in the circulation. (Human Phenotype Ontology, HP_0011991)

Link: http://compbio.charite.de/hpoweb/showterm?id=HP:0011991
Set type: phenotype
Association: gene-phenotype associations by mapping disease genes to disease phenotypes
Measurement: association by data aggregation

Genes (58):
ABCD4, AGA, AP3B1, BLNK, CASP10, CD40, CD40LG, CD79A, CIITA, CXCR4, ELANE, FANCA, FANCC, FANCD2, FANCE, FANCG, FAS, FASLG, FBXL4, FMO3, G6PC3, GATA1, GATA2, GFI1, GSS,
HAX1, ICOS, IGHM, JAGN1, LAMTOR2, LBR, LMBRD1, MMAA, MMAB, MMACHC, PCCA, PCCB, PGM3, PIK3R1, PNP, RFX5, RFXANK, RFXAP, RMRP, RPS19, SBDS, SLC35A1, SLC37A4, SLC46A1, SMARCAL1,
STK4, STX11, TAFAZZIN, TCN2, USB1, VPS13B, VPS45, WAS
